Disease: inner ear disease
Species: Homo sapiens
Database: Rat Genome Database disease ontology annotations
Description: An auditory system disease that is located in the part of the ear that contains organs of the senses of hearing and equilibrium.
Identifier: DOID:2952
Synonyms: inner ear diseases; Labyrinth Disease; labyrinth diseases; labyrinthine disease
Parent terms: is a auditory system disease
Child terms with annotated genes: sensorineural hearing loss (566); otosclerosis (8); vestibular disease (234); otitis interna (2); cochlear disease (8)
Further genes annotated only to more specific terms: 730
Evidence codes: IDA direct assay; ISO sequence orthology

Genes annotated directly (2):
- BDNF (brain derived neurotrophic factor): ISO PMID:10536212
- CENPB (centromere protein B): IDA PMID:18520322
